# mitochondrial outer membrane permeabilization (GO:0097345)

Organism: Mus musculus
Source: miEAA, GO Annotations indirect mature

microRNAs (4):
- mmu-miR-758-3p
- mmu-miR-221-3p
- mmu-miR-210-5p
- mmu-miR-124-3p
